GO term: ribonucleoside binding
Species: Candida tropicalis MYA-3404
Database: Gene Ontology annotations
Description: Binding to a ribonucleoside, a compound consisting of a purine or pyrimidine nitrogenous base linked to ribose.
Identifier: GO:0032549
Parent terms: is a nucleoside binding
Aspect: molecular function
Evidence codes: IEA electronic annotation

Genes annotated directly: enables, IEA (4):
CTRG_04456, RPA135, CTRG_00585, RPO21
